Organism: Drosophila melanogaster
Source: FlyBase phenotype annotations (phenotypic class, or the anatomical structure affected)
Aspect: phenotypic class

Genes whose perturbation gives this phenotype (12):
- not (non-stop): not<02069> (dominant) PMID:18206972
- Trl (Trithorax-like): Trl<62> PMID:7935842
- HP1b (Heterochromatin Protein 1b): HP1b<86> (adult stage, male) PMID:30346969; HP1b<16> (adult stage, male) PMID:30346969
- Kdm5 (Lysine demethylase 5): Kdm5<10424> (dominant) PMID:21205864
- mu2 (mutator 2): mu2<1> PMID:25934801
- Su(var)3-7: Su(var)3-7<+t10.4> PMID:11867540
- Sgf11 (SAGA associated factor 11kDa): Sgf11<e01308> (dominant) PMID:18206972
- vig2 (vig2): vig2<PL00470> (dominant) PMID:19584931
- Su(var)3-9: Su(var)3-9<ptn.hs.EGFP> PMID:15574598; Su(var)3-9<+t11.5> PMID:11867540; Su(var)3-9<+t11.5> PMID:11571273
- Su(var)205: Su(var)205<+tSa> PMID:11867540
- Mekk1 (Mekk1): Mekk1<Ur36> PMID:21703449
- CTCF (CTCF): CTCF<EY15833> PMID:20673338; CTCF<30> PMID:20673338

Phenotype: enhancer of variegation
Genotype g1 is an enhancer of variegation if, and only if, some genotype g2 has a variegated phenotype and the degree of variegation caused by g1g2 is greater than that caused by g2 alone.
Identifier: FBcv:0000379
Parent terms: is a modifier of variegation
